# CEBPA (CCAAT enhancer binding protein alpha)

Organism: Homo sapiens
Source: ChEA3 tissue library, circulatory
Content: genes co-expressed with the factor in samples of this tissue

Co-expressed genes (300):
AQP2, FBXO16, DIRC3, SYCP2, LAMTOR3P2, FCF1P7, CEACAM4, BAAT, FAT2, NCF1B, GFI1, SUGT1P2, LGALS7B, HIGD1AP14, GPR55, ZAR1L, FFAR1, TMPRSS11A, WNT10B, TRAJ32, EMX1, CTD-2006C1.13, CNBD2, HIGD1AP3, KLF3P1,
RP11-178C3.1, AC074338.4, FCGR1CP, RP11-820K3.3, TRAJ50, SETP7, MYBPC2, ZNF569, MRPL40P1, OR4F13P, C1DP4, RP11-834C11.12, EFCAB14P1, RPL21P24, RP3-477M7.5, HMGN2P9, LAIR2, TRAV5, MTCO2P33, RP11-589N15.1, GARIN4, TRAJ4, CLPS, TMPRSS11CP, RP11-790I12.6,
RPS29P12, NRN1L, SMIM11P1, RP11-622A1.1, TMPOP1, TPSD1, PTP4A1P5, RP11-618I10.3, RPSAP73, CYCSP30, RP11-704M14.2, RP11-829H16.1, SULT6B1, RP11-102M11.1, OR10AA1P, RP11-164O23.5, H2BC2P, HMGB3P18, RP11-63A23.2, CTD-2057J6.2, RP11-158I9.1, CTD-2200P10.3, SSX5, CYCSP1, GS1-115M3.4,
FUT3, AL132640.1, SKAP1, CCL8, SH3GL3, RP11-791G16.5, RP11-190C22.1, CTD-2309H9.4, GOLGA8F, NDUFB9P1, RPL17P11, RP11-141C7.5, C19orf38, ILDR1, ITIH4, AC006042.8, CTD-2647E9.1, HMGN2P34, RPL37P10, FADS2B, DPPA5P1, AC004920.2, RPL31P9, FRMD8P1, AGGF1P6,
RNF43, CYCSP44, AC068044.1, AOC1, FOXH1, RPL39P28, AL049794.1, FOXE1, EIF4E2P2, RP11-420K14.1, GPR19, ASGR2, KLF2P1, TMEM114, RP11-446P9.1, RP11-331H13.1, GPATCH11P1, EIF1P1, NDUFS5P3, BARX1, RP11-3K24.2, CYCSP43, RP6-22P16.1, C1GALT1P1, PVRIG,
MRPS18CP4, SMIM35, RP11-1217F2.1, RP11-366M4.17, RP11-156G14.6, RP11-561N12.2, CRLF2, RP11-402P6.6, TRBJ2-1, AC007325.1, NEURL1, AC009362.2, RP11-14K2.1, RPL13AP, RPS19P1, RPL37P1, RP13-198D9.4, CTD-2353N24.1, XTBD1P2, RP11-68I18.2, GPR42, MTCO3P8, RP11-366M4.15, RPS19P3, RPL30P11,
RPL39P33, OR2T11, AC092651.1, SDR42E2, CYCSP28, CTC-470C15.1, RPS26P43, AGGF1P9, RPL37P2, RPL21P122, CTD-3066C23.1, SNTN, RP11-268I9.4, RP11-457M11.6, CPA3, A1CF, ZMYND15, ZNF735, TCHH, RP13-444K19.1, RPL31P7, HCG4P11, AURKAP1, SLC18A2, TTLL10,
HIGD1AP12, FAM238A, CTD-2509G16.1, RASAL1, RPS15AP18, GZMA, CLNK, RP11-174N3.4, CHMP4BP1, RP4-799P18.5, GOLGA8G, RPL31P12, ZNF17, NDUFB4P12, EIF3KP3, CST5, AC025750.5, GS1-124K5.2, C1DP3, RP5-1174J21.1, SNRPEP5, HMGN2P24, FXYD3, RPS15AP1, AC007679.4,
CTD-2299I21.1, CTC-398G3.1, RP1-273G13.2, HMGB1P19, RP11-277P12.6, FAM178B, GLS2, CYP21A2, RP11-410C4.1, TERB1, RP11-480N24.4, RP5-1118D24.2, ZDHHC11B, FAM133CP, CYB5AP4, CICP12, RP11-15P13.1, MIOX, IFITM8P, H3P36, TEX14, RP11-271C24.3, POLR3GP1, RP5-882O7.1, RP11-159F24.2,
RP11-1094M14.7, ATP5MKP1, SYTL3, AF241726.2, ARL6IP1P2, RPL23AP38, CTXND1, SRRM1P3, RP5-828K20.1, UBE2V1P3, LYSMD2, RPL18AP15, BIK, SLC39A5, C1DP2, ZNF679, RPL35P6, ITGB2, RP5-875O13.6, RP4-814D15.2, AC007389.2, RPL23AP16, RPS20P1, WNT10A, FCGR1A,
NOXO1, ZNF721, RP11-142L4.2, TPRG1, PAEP, TEKT3, FTH1P22, RPS15AP17, AC007906.1, RP11-709A23.2, RP11-699A7.1, TRGV4, AC108059.2, MED28P4, RP11-388B24.4, SEC14L4, SLC25A44, KLRC1, AC010980.2, CT55, RP11-96L14.7, RP11-347H15.3, RP11-76H14.2, IL2, MS4A2,
DGKB, ELOCP33, ZNF10, RPS17P14, EIF1P6, RPL31P28, SPAG11B, TMSB4XP2, RP11-973N13.5, ATP5PDP2, RP11-214O14.1, FOXI3, RP11-158D2.1, RPS27P20, ZNF571, EIF4A1P12, LAG3, MARK2P4, PNRC2P1, RP11-10F11.4, HTR5BP, PCDHB15, AL355480.4, RP3-370M22.8, RPL23AP19
